Organism: Homo sapiens
Source: miEAA, GO Annotations indirect mature

microRNAs (509):
hsa-miR-6086, hsa-miR-2276-5p, hsa-miR-544b, hsa-miR-6833-5p, hsa-miR-4755-3p, hsa-miR-520e-3p, hsa-miR-4300, hsa-miR-4292, hsa-miR-411-3p, hsa-miR-520b-3p, hsa-miR-450b-5p, hsa-miR-320c, hsa-miR-3664-3p, hsa-miR-410-5p, hsa-miR-382-3p, hsa-miR-4469, hsa-miR-1238-5p, hsa-miR-30e-3p, hsa-miR-4722-3p, hsa-miR-3156-3p, hsa-miR-3714, hsa-miR-4480, hsa-miR-548g-5p, hsa-miR-4761-5p, hsa-miR-4304,
hsa-miR-16-5p, hsa-miR-342-3p, hsa-miR-1343-5p, hsa-miR-4458, hsa-miR-3929, hsa-miR-6734-5p, hsa-miR-7152-3p, hsa-miR-636, hsa-miR-665, hsa-miR-141-5p, hsa-miR-500b-3p, hsa-miR-548f-5p, hsa-miR-186-5p, hsa-miR-570-3p, hsa-miR-6499-3p, hsa-miR-4539, hsa-miR-8064, hsa-miR-4789-3p, hsa-miR-497-5p, hsa-miR-548aw, hsa-miR-377-3p, hsa-miR-6779-5p, hsa-miR-3940-5p, hsa-miR-320d, hsa-miR-93-5p,
hsa-miR-302a-3p, hsa-miR-541-3p, hsa-miR-4719, hsa-miR-4309, hsa-miR-466, hsa-miR-4793-3p, hsa-miR-219a-1-3p, hsa-miR-211-5p, hsa-miR-548x-5p, hsa-miR-4724-5p, hsa-miR-136-5p, hsa-let-7c-3p, hsa-miR-6721-5p, hsa-miR-6738-5p, hsa-miR-30a-3p, hsa-miR-3119, hsa-miR-215-3p, hsa-miR-1304-3p, hsa-miR-4778-3p, hsa-miR-6072, hsa-miR-676-5p, hsa-miR-203a-3p, hsa-miR-103a-3p, hsa-miR-211-3p, hsa-miR-485-5p,
hsa-miR-4308, hsa-miR-376b-3p, hsa-miR-214-3p, hsa-miR-19b-3p, hsa-miR-1206, hsa-miR-4745-5p, hsa-miR-4500, hsa-miR-486-5p, hsa-miR-1305, hsa-miR-379-3p, hsa-miR-4514, hsa-miR-4758-5p, hsa-miR-1266-5p, hsa-miR-1238-3p, hsa-miR-3155b, hsa-miR-4728-5p, hsa-miR-5571-5p, hsa-miR-425-5p, hsa-miR-4690-5p, hsa-miR-4781-3p, hsa-miR-3652, hsa-miR-626, hsa-miR-4762-3p, hsa-miR-603, hsa-miR-4502,
hsa-miR-876-5p, hsa-miR-629-3p, hsa-miR-1260b, hsa-miR-7-5p, hsa-miR-571, hsa-miR-4310, hsa-miR-106b-5p, hsa-miR-877-5p, hsa-miR-4286, hsa-miR-6855-3p, hsa-miR-4428, hsa-miR-920, hsa-miR-484, hsa-miR-1910-5p, hsa-miR-302c-3p, hsa-miR-30a-5p, hsa-miR-1247-3p, hsa-miR-4270, hsa-miR-504-3p, hsa-miR-4430, hsa-miR-3910, hsa-miR-525-3p, hsa-miR-26b-3p, hsa-miR-6754-5p, hsa-miR-3167,
hsa-miR-4534, hsa-let-7a-5p, hsa-miR-380-3p, hsa-miR-20b-5p, hsa-miR-103a-2-5p, hsa-miR-8485, hsa-miR-4731-3p, hsa-miR-3913-5p, hsa-miR-10b-5p, hsa-miR-7156-5p, hsa-miR-451b, hsa-miR-3944-5p, hsa-miR-3613-3p, hsa-miR-5582-5p, hsa-miR-1-3p, hsa-miR-149-3p, hsa-miR-5698, hsa-miR-6890-3p, hsa-miR-124-3p, hsa-miR-24-3p, hsa-miR-4786-5p, hsa-miR-548aj-5p, hsa-miR-887-5p, hsa-miR-330-5p, hsa-miR-4507,
hsa-miR-623, hsa-miR-532-3p, hsa-miR-96-3p, hsa-miR-146a-5p, hsa-miR-4318, hsa-miR-15a-5p, hsa-miR-450a-1-3p, hsa-let-7f-5p, hsa-miR-6801-5p, hsa-miR-3198, hsa-miR-4757-5p, hsa-miR-505-5p, hsa-miR-4446-5p, hsa-miR-130a-5p, hsa-miR-4649-3p, hsa-miR-3913-3p, hsa-miR-6838-5p, hsa-miR-32-5p, hsa-miR-6726-5p, hsa-miR-219b-5p, hsa-miR-490-3p, hsa-miR-29b-1-5p, hsa-miR-3202, hsa-miR-514a-5p, hsa-miR-30c-1-3p,
hsa-miR-432-5p, hsa-miR-3622b-3p, hsa-miR-4499, hsa-miR-9-5p, hsa-miR-7114-5p, hsa-miR-4487, hsa-miR-1323, hsa-miR-7151-3p, hsa-miR-450b-3p, hsa-miR-3942-3p, hsa-let-7b-5p, hsa-miR-4465, hsa-miR-1276, hsa-miR-5693, hsa-miR-4526, hsa-miR-4696, hsa-miR-3192-5p, hsa-miR-939-5p, hsa-miR-4772-3p, hsa-miR-4284, hsa-miR-494-3p, hsa-miR-3173-3p, hsa-miR-489-3p, hsa-miR-548o-3p, hsa-miR-6785-5p,
hsa-miR-4691-5p, hsa-miR-3924, hsa-miR-527, hsa-miR-3677-5p, hsa-miR-10a-5p, hsa-miR-9-3p, hsa-miR-6799-5p, hsa-miR-129-5p, hsa-miR-6758-3p, hsa-miR-424-5p, hsa-miR-455-3p, hsa-miR-19a-3p, hsa-miR-188-3p, hsa-miR-3689a-3p, hsa-miR-6823-5p, hsa-miR-506-3p, hsa-miR-1297, hsa-miR-526b-3p, hsa-miR-3615, hsa-miR-1827, hsa-miR-34a-5p, hsa-miR-3692-3p, hsa-miR-30c-2-3p, hsa-miR-664a-3p, hsa-miR-4672,
hsa-miR-642a-5p, hsa-miR-376a-3p, hsa-miR-607, hsa-miR-1468-3p, hsa-miR-195-3p, hsa-miR-6851-5p, hsa-miR-1914-3p, hsa-miR-3190-5p, hsa-miR-4518, hsa-miR-373-3p, hsa-miR-329-5p, hsa-miR-4261, hsa-miR-1306-5p, hsa-miR-3190-3p, hsa-miR-329-3p, hsa-miR-654-5p, hsa-miR-3120-3p, hsa-miR-431-5p, hsa-miR-197-3p, hsa-miR-6074, hsa-miR-548g-3p, hsa-miR-498-5p, hsa-miR-4513, hsa-miR-103b, hsa-miR-6715b-5p,
hsa-miR-5188, hsa-miR-513a-3p, hsa-miR-670-3p, hsa-miR-4716-5p, hsa-miR-761, hsa-miR-6808-5p, hsa-miR-1224-3p, hsa-miR-513b-5p, hsa-miR-4324, hsa-miR-8087, hsa-miR-8063, hsa-miR-493-5p, hsa-miR-6798-5p, hsa-miR-26a-5p, hsa-miR-503-5p, hsa-miR-3612, hsa-miR-4753-5p, hsa-miR-6884-5p, hsa-miR-29b-2-5p, hsa-miR-30e-5p, hsa-miR-3927-5p, hsa-miR-125b-5p, hsa-miR-650, hsa-miR-30d-3p, hsa-miR-3145-3p,
hsa-miR-365b-3p, hsa-miR-7162-3p, hsa-miR-33a-3p, hsa-miR-6727-3p, hsa-miR-15b-5p, hsa-miR-6728-5p, hsa-let-7c-5p, hsa-miR-2114-5p, hsa-miR-3122, hsa-miR-3610, hsa-miR-4695-5p, hsa-miR-320a-3p, hsa-miR-940, hsa-miR-23c, hsa-miR-4653-3p, hsa-miR-218-5p, hsa-miR-26b-5p, hsa-miR-3922-5p, hsa-miR-5006-3p, hsa-miR-30b-3p, hsa-miR-646, hsa-miR-513c-3p, hsa-miR-20a-5p, hsa-miR-6879-3p, hsa-miR-4264,
hsa-miR-6767-3p, hsa-miR-4311, hsa-miR-365a-3p, hsa-miR-6827-3p, hsa-miR-6792-3p, hsa-miR-4438, hsa-miR-107, hsa-miR-362-3p, hsa-miR-337-3p, hsa-miR-4435, hsa-miR-627-3p, hsa-miR-6771-3p, hsa-miR-3192-3p, hsa-miR-6883-5p, hsa-miR-941, hsa-miR-18a-3p, hsa-miR-4273, hsa-miR-520c-3p, hsa-miR-4524b-5p, hsa-miR-769-3p, hsa-miR-372-3p, hsa-miR-412-3p, hsa-miR-3660, hsa-miR-92a-3p, hsa-miR-5003-3p,
hsa-miR-3689d, hsa-miR-5587-5p, hsa-let-7g-5p, hsa-miR-4699-5p, hsa-miR-181a-5p, hsa-miR-3689c, hsa-miR-6878-3p, hsa-miR-106a-5p, hsa-miR-3619-5p, hsa-miR-3135b, hsa-miR-6516-5p, hsa-miR-6715b-3p, hsa-miR-23a-3p, hsa-miR-122-5p, hsa-miR-138-1-3p, hsa-miR-7977, hsa-miR-588, hsa-miR-195-5p, hsa-miR-518a-5p, hsa-miR-340-3p, hsa-miR-4441, hsa-miR-1224-5p, hsa-miR-6773-3p, hsa-miR-8055, hsa-miR-6873-5p,
hsa-miR-423-5p, hsa-miR-548an, hsa-miR-4643, hsa-miR-7160-5p, hsa-miR-4512, hsa-let-7e-5p, hsa-miR-1228-3p, hsa-miR-4662a-5p, hsa-miR-101-3p, hsa-miR-6849-3p, hsa-miR-2277-3p, hsa-miR-30b-5p, hsa-miR-1200, hsa-miR-4495, hsa-miR-3606-3p, hsa-miR-302f, hsa-miR-409-3p, hsa-miR-200a-3p, hsa-miR-409-5p, hsa-miR-190a-5p, hsa-miR-516a-5p, hsa-miR-302d-3p, hsa-miR-3611, hsa-miR-4713-5p, hsa-miR-4712-3p,
hsa-miR-4687-3p, hsa-miR-548av-3p, hsa-miR-548c-3p, hsa-miR-377-5p, hsa-miR-204-5p, hsa-miR-31-5p, hsa-miR-4424, hsa-miR-27b-5p, hsa-miR-520d-3p, hsa-miR-335-5p, hsa-miR-5088-3p, hsa-miR-6880-5p, hsa-miR-30d-5p, hsa-miR-6741-3p, hsa-miR-6735-3p, hsa-miR-4524a-5p, hsa-miR-4701-5p, hsa-miR-7847-3p, hsa-miR-6747-3p, hsa-miR-1307-3p, hsa-miR-7106-5p, hsa-miR-6893-5p, hsa-miR-4680-5p, hsa-miR-155-5p, hsa-miR-224-5p,
hsa-miR-6513-5p, hsa-miR-5089-5p, hsa-miR-149-5p, hsa-miR-3134, hsa-miR-583, hsa-miR-4478, hsa-miR-494-5p, hsa-miR-3614-5p, hsa-miR-100-5p, hsa-miR-519d-3p, hsa-miR-6891-3p, hsa-miR-335-3p, hsa-miR-7158-3p, hsa-miR-4533, hsa-miR-139-5p, hsa-miR-3065-3p, hsa-miR-302e, hsa-miR-4714-5p, hsa-miR-4481, hsa-miR-6728-3p, hsa-miR-1288-5p, hsa-miR-216b-3p, hsa-miR-6744-3p, hsa-miR-202-3p, hsa-let-7i-5p,
hsa-miR-4755-5p, hsa-miR-7157-5p, hsa-miR-3140-3p, hsa-miR-5591-5p, hsa-miR-875-3p, hsa-miR-6780a-5p, hsa-miR-6079, hsa-miR-6892-3p, hsa-miR-5692a, hsa-miR-323b-5p, hsa-miR-3187-3p, hsa-miR-219b-3p, hsa-miR-759, hsa-miR-141-3p, hsa-miR-4746-3p, hsa-miR-6891-5p, hsa-miR-6876-3p, hsa-miR-6734-3p, hsa-miR-524-3p, hsa-miR-3174, hsa-miR-4279, hsa-miR-146a-3p, hsa-miR-1273h-5p, hsa-miR-9500, hsa-miR-6853-3p,
hsa-miR-4801, hsa-miR-23b-3p, hsa-miR-659-3p, hsa-miR-4684-5p, hsa-miR-17-5p, hsa-miR-877-3p, hsa-miR-520a-3p, hsa-miR-520f-3p, hsa-miR-143-5p, hsa-miR-4692, hsa-miR-4638-5p, hsa-miR-4269, hsa-miR-3184-5p, hsa-miR-5194, hsa-let-7a-2-3p, hsa-miR-7113-3p, hsa-miR-4293, hsa-miR-302b-3p, hsa-miR-548s, hsa-miR-3155a, hsa-miR-3691-3p, hsa-miR-3622a-3p, hsa-miR-330-3p, hsa-miR-6792-5p, hsa-miR-153-5p,
hsa-miR-1260a, hsa-miR-6832-3p, hsa-miR-2117, hsa-miR-190b-5p, hsa-miR-3941, hsa-miR-6134, hsa-miR-6511a-5p, hsa-miR-483-3p, hsa-miR-1910-3p, hsa-miR-3689b-3p, hsa-miR-500a-3p, hsa-miR-6749-3p, hsa-let-7d-5p, hsa-miR-4494, hsa-miR-8082, hsa-miR-92b-3p, hsa-miR-3614-3p, hsa-miR-16-2-3p, hsa-miR-1976, hsa-miR-99a-5p, hsa-miR-6788-5p, hsa-miR-30c-5p, hsa-miR-6754-3p, hsa-miR-383-3p, hsa-miR-7851-3p,
hsa-miR-6791-5p, hsa-miR-202-5p, hsa-miR-3926, hsa-miR-222-3p, hsa-miR-3667-3p, hsa-miR-4537, hsa-miR-326, hsa-miR-98-5p, hsa-let-7g-3p

microRNA set: adenylate cyclase-modulating G protein-coupled receptor signaling pathway (GO:0007188)
